methylthioribulose 1-phosphate dehydratase activity
Pseudomonas aeruginosa PAO1, Gene Ontology annotations

Catalysis of the reaction: S-methyl-5-thio-D-ribulose 1-phosphate = 5-(methylthio)-2,3-dioxopentyl phosphate + H2O.

Identifier: GO:0046570
Synonyms: 5-methylthioribulose-1-phosphate 4-dehydratase activity; methylthioribulose-1-phosphate dehydratase activity; S-methyl-5-thio-D-ribulose-1-phosphate hydro-lyase activity; S-methyl-5-thio-D-ribulose-1-phosphate hydro-lyase[5-(methylthio)-2,3-dioxopentyl-phosphate-forming]
Parent terms: is a hydro-lyase activity
Aspect: molecular function
Evidence codes: IBA biological aspect of ancestor; IEA electronic annotation

Genes annotated directly (1):
- PA1683 (methylthioribulose-1-phosphate dehydratase): enables, IEA; IBA
